Gene set: D-392MG
Species: Homo sapiens
Database: Harmonizome dataset COSMIC Cell Line Gene Mutation Profiles
Set type: cell line
Association: gene-cell line associations by mutation of gene in cell line
Measurement: gene mutation by data aggregation

Genes (288):
ABCA12, ABCC3, ADAD2, ADAM32, ADAMTSL3, ADCY10, ADCY6, ADCY7, ADGRB1, ADRA1A, AGFG2, AIDA, AKR1A1, ALKBH4, ALOX15B, ALPG, ALPK3, AMDHD1, ANKRD30B, AP1AR, AP5Z1, APOBEC3F, ARHGEF15, ARID5A, ASXL3,
ATF6B, ATXN3, BBS7, BCAN, BMP8A, BRWD3, CA7, CADPS, CARD6, CARD8, CASD1, CCDC148, CCT5, CCT6B, CDC23, CDH26, CDKL3, CENPL, CEP250, CFH, CHD8, CIT, CLSTN2, COL4A2-AS2, COLQ,
COQ2, CRB3, CRK, CSMD1, CSMD3, CSPG5, CTRB2, CTU2, DACH2, DEFB125, DFFB, DHX38, DKK4, DNAH17, DNAH5, DNAI3, DNM1L, DOCK4, DSG4, DYTN, ECT2, EDEM1, EGFL6, EIF3I, EMC1,
EPB41L3, EPC2, ERBB3, ERICH6B, EYA3, FAM120B, FAM184A, FAM227A, FAM81A, FCRL5, FOXK1, FRMD6, GABRA2, GALNT10, GALNT14, GARS1, GGTLC2, GIMAP8, GNAT3, GPBAR1, GPR19, GPR3, GPR39, GRB7, GRM4,
HADHB, HECW2, HGFAC, HK3, HNF1A, HNF4A, HNRNPCL1, HOXC10, HR, HRG, HSF1, IGSF1, IGSF10, IPMK, ITGAX, ITPR3, KCNMB3, KCTD17, KIAA1671, KIF5A, KLHDC7A, KRT38, KRTAP5-10, LAMA5, LAMB2,
LANCL2, LARP7, LORICRIN, LSS, MACROH2A1, MAG, MAP3K3, MASP2, MATCAP2, MATK, MCM3AP, MEGF11, MEGF9, MKKS, MMRN1, MON2, MRTFB, MSLNL, MTMR1, MUC12, MUC16, MUC19, MUC4, MYH1, MYH10,
MYH3, MYH9, MYO1F, NFYC, NOTCH3, NPSR1, NRP2, NTRK1, NXT2, OR1F1, OR2AT4, OR2J3, OR4C13, OR5D16, OR5L1, OR6V1, OSBP, OSGIN1, OTOF, PAPLN, PAX5, PBX2, PCDHA13, PCDHGA9, PCNT,
PIGC, PIK3C2G, PIK3CB, PKD1, PLA2G6, PLEKHG2, PNPLA1, POLD1, POLN, POLR3A, POLRMT, POTED, POU4F2, PRKAR2B, PRKRA, PROM2, PTCHD3, PTEN, PTK2B, PUM1, PURA, RAB30, RANBP17, RASSF8, RBM14,
RC3H1, RICTOR, RNF157, RPH3AL, RPL29, RPUSD3, RTL1, RTL5, RTP1, S100A4, SALL4, SAT1, SEMG2, SFXN3, SH2B1, SHISAL1, SIGLEC11, SIN3B, SIPA1, SLC22A24, SLC35E2B, SLC4A3, SLC52A1, SMARCB1, SMC3,
SNAP47, SNX3, SOS1, SPTBN4, SRRM2, SSH2, STARD9, STRN4, STXBP5L, SUZ12, SYNE2, SYNPO2, TAS2R31, TC2N, TCF3, TCF7L2, TCHH, TCTN2, TDRD12, TGFBR2, TGM6, THBS1, TIE1, TIPE3, TJP3,
TKFC, TM9SF1, TMC8, TMEM200C, TMEM69, TOGARAM2, TOLLIP, TP73, TRIM66, TRIP4, TRPM1, TRRAP, TSC2, TUBGCP5, TYW2, UBA1, UGT3A1, UPB1, USP42, USP6NL, VCX3A, XAF1, ZBTB11, ZC3H15, ZDHHC8,
ZFP64, ZNF157, ZNF219, ZNF266, ZNF433, ZNF490, ZNF528, ZNF551, ZNF596, ZNF638, ZNF646, ZNF75A, ZNF804B
